# inositol metabolic process (GO:0006020)

Organism: Danio rerio
Source: FishEnrichr library GO Biological Process GeneRIF Predicted zscore
Set type: genes predicted for the term from their co-expression with genes already linked to it

Genes (94):
uhrf1, plk1, fbl, ehd1b, gspt1l, sulf1, arf1, has2, rbpja, foxh1, septin9a, mych, micall2b, tbx16, elavl1a, tnpo2a, tor1, llgl2, sox11b, micall2a, gdf3, cxadr, pard6gb, ctnna1, chd8,
ddx39ab, tjp3, itga5, wls, rac1a, cnot8, pak4, amotl2a, tmprss4a, snai1a, ccne1, cyp11a1.1, ror2, anln, smad5, rab8a, sox19b, myh9a, ctnnb2, pkd2, nanog, hcfc1a, ezh2, rarab, irag2,
stm, slc16a3b, asz1, krt8, esco2, grhl3, fermt2, prpf8, sass6, cdt1, dvl2, vangl2, fgfr1a, sall4, mapk14a, aspm, epcam, aurka, pou5f3, akap12b, slc43a1a, snu13b, lmo7b, cdh1, tdgf1,
jmjd6, ftr82, ctsba, ippk, nucleolin, acvr1l, ajuba, plxnb2a.1, ncaph, caprin2, ctcf, ncapd2, slc16a1b, gpc4, racgap1, cdc25b, lnx2b, dtl, plrg1
